GO term: 2-(3-amino-3-carboxypropyl)histidine synthase activity
Species: Aspergillus nidulans FGSC A4
Database: Gene Ontology annotations
Description: Catalysis of the reaction S-adenosyl-L-methionine + L-histidine-[translation elongation factor 2] = S-methyl-5-thioadenosine + 2-[(3S)-3-amino-3-carboxypropyl]-L-histidine-[translation elongation factor 2].
Identifier: GO:0090560
Parent terms: is a transferase activity, transferring alkyl or aryl (other than methyl) groups
Aspect: molecular function
Evidence codes: IEA electronic annotation; ISS sequence or structural similarity

Genes annotated directly (4):
- dph1 (2-(3-amino-3-carboxypropyl)histidine synthase DPH1): enables, IEA; ISS | contributes to, ISS
- cbr1: enables, IEA
- ANIA_05178 (alcohol dehydrogenase ADH4): enables, IEA
- dph2: enables, IEA | contributes to, ISS
